# cell projection morphogenesis

Organism: Homo sapiens
Source: Harmonizome dataset GO Biological Process Annotations 2015
Set type: biological process

The process in which the anatomical structures of a cell projection are generated and organized. (Gene Ontology, GO_0048858)

Genes (223):
ABI1, ABL2, ACTR3, ADCY1, ADGRB1, AFG3L2, AHI1, ALS2, AMIGO1, ANK3, APBB1, APC, APP, ARHGEF28, ARL3, ASAP1, ATG7, ATL1, ATP7A, ATP8A2, ATXN2, AVIL, B9D1, BAIAP2, BBS2,
BBS4, BBS7, BCL2, BDNF, BHLHE22, BMP7, BRSK1, BRSK2, BTBD3, CACNA1A, CACNA1F, CC2D2A, CCK, CCKAR, CDH11, CDK5, CELSR2, CEP290, CFAP20, CFAP221, CFAP410, CHRNB2, CNP, CNTN4, CNTNAP1,
CTNNA2, CTTN, DAB2IP, DACT1, DBNL, DCC, DCDC2, DCLK1, DCX, DICER1, DLG4, DNAAF1, DNM2, DOCK7, DRD2, DSCAM, DSCAML1, DTNBP1, DVL1, DYNLT1, EPB41L3, EPHA4, EPHB1, EPHB2, EPHB3,
FARP1, FBXO45, FGFR2, FGFR3, FLOT1, FOXJ1, FYN, GALNT11, GAS7, GFY, GJA1, GLI2, GPM6A, GSN, HPRT1, IFT122, IFT43, IFT52, IFT88, IGF1R, ILK, IQUB, ISL1, ITGB1, KIAA0586,
KIDINS220, KIF3A, KIRREL3, KLF7, KLK8, LLGL1, LRP4, LRRK2, MACIR, MAP1S, MAP2, MAP6, MAP6D1, MAPK8IP2, MEF2A, MINK1, MKKS, MKS1, MYCBP2, MYO9B, NDEL1, NEFH, NEFL, NES, NFIB,
NGF, NKX2-8, NOTCH1, NOTO, NPHP3, NPTX1, NR2E1, NR4A2, NRCAM, NRP1, NTF3, NTF4, NTNG1, NTNG2, NTRK1, NUMBL, NYAP1, NYAP2, OFD1, PACSIN1, PACSIN2, PAFAH1B1, PAK1, PAK3, PARD3,
PARD6B, PARVA, PAX2, PHOX2B, PICALM, PLA2G3, PLPPR4, PLXNA4, PLXNB1, POU4F1, PRDM8, PREX2, PTEN, PTK2, PTPN23, PTPRZ1, RAB10, RAB3A, RAB8A, RAC1, RBFOX2, RO60, ROCK2, RTN4R, S100A6,
S100B, SDC2, SEMA3A, SEPTIN7, SHANK1, SHANK3, SLC11A2, SLC9A6, SLITRK1, SLITRK2, SLITRK3, SLITRK4, SLITRK5, SLITRK6, SNX1, SNX2, SPAST, SPTBN4, SRGAP2, STIL, STK11, STMN1, SZT2, TBC1D32, TBCE,
TCTN1, TCTN2, TCTN3, TEKT3, TMEM106B, TMEM216, TMEM67, TNN, TOP2B, TSKU, TTC21B, UBB, UGT8, ULK4, UNC119B, VAX2, WASF2, WDPCP, WEE1, WNT7B, WWTR1, ZNF335, ZSWIM6

Link: http://amigo.geneontology.org/amigo/term/GO:0048858
